# tRNA (5-carboxymethyluridine(34)-5-O)-methyltransferase activity

Organism: Rattus norvegicus
Source: Gene Ontology annotations
Aspect: molecular function
Evidence codes: IBA biological aspect of ancestor; IEA electronic annotation; ISO sequence orthology

Catalysis of the reaction: 5-(carboxymethyl)uridine34 in tRNA + S-adenosyl-L-methionine = 5-(2-methoxy-2-oxoethyl)uridine34 in tRNA + S-adenosyl-L-homocysteine. The methylation occurs on the modified base.

Genes annotated directly (2):
- Alkbh8 (alkB homolog 8, tRNA methyltransferase): enables, IEA; ISO
- Trmt9b (tRNA methyltransferase 9B (putative)): enables, IBA

Identifier: GO:0106335
Parent terms: is a tRNA (uridine) methyltransferase activity
